Organism: Homo sapiens
Source: Harmonizome dataset Pathway Commons Protein-Protein Interactions
Set type: interacting protein
Association: protein-protein associations from low-throughput or high-throughput protein-protein interaction data
Measurement: association by data aggregation

Genes (1752):
A1CF, AAK1, AARS1, ABCD3, ABCE1, ABCF1, ABHD12, ABL1, ABLIM1, ABLIM3, ABT1, ACACA, ACAT1, ACLY, ACO2, ACOT8, ACOT9, ACOX1, ACP1, ACSM3, ACTB, ACTC1, ACTG1, ACTG2, ACTL6A,
ACTN1, ACTN4, ACTR1A, ACTR2, ACTR3, ADAMTSL4, ADD1, ADD3, AFDN, AFG3L2, AGBL1, AGRN, AHNAK, AIFM1, AIMP1, AIMP2, AK2, AKAP1, AKAP8, AKR7A2, ALB, ALDH18A1, ALDH3A2, ALDOA, ALG1,
ALYREF, AMMECR1L, ANAPC10, ANAPC15, ANKHD1, ANKRD17, ANKRD30B, ANP32A, ANP32B, ANXA1, ANXA2, ANXA6, AP2A1, AP2B1, AP2M1, AP2S1, AP3B1, APEX1, API5, APOB, APOBEC3C, APOE, APRT, AQR, ARCN1,
ARF5, ARFGEF2, ARG1, ARHGEF2, ARL1, ARL2, ARL8A, ARL8B, ARPC1A, ARPC2, ARPC3, ARPC4, ARPC5, ARRB1, ASAH1, ASCC2, ASCC3, ASF1A, ASF1B, ASH2L, ASPH, ASXL1, ATAD3A, ATIC, ATP1A1,
ATP1B3, ATP2A2, ATP5F1A, ATP5F1B, ATP5F1C, ATP5F1D, ATP5ME, ATP5MF, ATP5MG, ATP5MK, ATP5PB, ATP5PD, ATP5PF, ATP5PO, ATXN10, ATXN2L, AUH, AUP1, AURKA, AURKB, AZI2, BACH1, BAG2, BANF1, BAX,
BCAP31, BCAS2, BCL7C, BCLAF1, BET1, BLVRB, BMP2K, BMS1, BOLA2, BPIFC, BSG, BUB3, BUD23, BUD31, BYSL, BZW1, C19orf53, C1orf35, C1QBP, C3, C8orf33, CACYBP, CAD, CALCOCO2, CALM1,
CALR, CALU, CAMK1D, CAMK2D, CAMK2G, CAMKK2, CAMSAP3, CAND1, CANX, CAPN1, CAPNS1, CAPRIN1, CAPZA1, CAPZB, CAT, CAVIN1, CAVIN3, CBL, CBLB, CBR1, CBX3, CC2D1A, CCAR1, CCDC124, CCDC28A,
CCDC47, CCDC59, CCDC85C, CCDC86, CCDC88C, CCM2L, CCNB3, CCNG1, CCNT1, CCT2, CCT3, CCT4, CCT5, CCT6A, CCT7, CCT8, CD2AP, CD59, CD81, CDC23, CDC42, CDC5L, CDIPT, CDK1, CDK2,
CDK2AP1, CDK3, CDKN2AIP, CELF1, CELF2, CEP55, CEPT1, CFAP410, CFL1, CFL2, CGGBP1, CHAF1A, CHCHD1, CHCHD3, CHCHD6, CHD3, CHD4, CHERP, CHLSN, CHMP2A, CHMP4B, CHP1, CHTF18, CIRBP, CKAP4,
CKAP5, CLASP1, CLIC1, CLINT1, CLIP4, CLPB, CLPP, CLPX, CLTA, CLTC, CMAS, CNBP, CNOT1, CNOT12, CNOT8, CNP, COA5, COASY, COBLL1, COL17A1, COL1A1, COL8A1, COLGALT1, COPA, COPB1,
COPB2, COPE, CORO1B, CORO1C, COX17, COX4I1, COX5A, COX5B, COX6C, COXFA4, CPSF1, CPSF2, CPSF3, CPSF6, CPSF7, CPT1A, CPT2, CRKL, CRYBG1, CSDE1, CSE1L, CSNK1A1, CSNK2A1, CSNK2A2, CSNK2B,
CSTF1, CSTF2, CSTF3, CTBP2, CTCF, CTNND1, CTPS1, CTSD, CTSH, CTTN, CUL1, CUL2, CUL3, CUL5, CWF19L1, CWF19L2, CYB5B, CYB5R3, CYCS, CYREN, DAD1, DAP3, DAPK3, DARS1, DARS2,
DAZAP1, DBN1, DBR1, DCD, DCXR, DDB1, DDB2, DDOST, DDR1, DDRGK1, DDX1, DDX17, DDX18, DDX20, DDX21, DDX23, DDX27, DDX28, DDX39B, DDX3X, DDX3Y, DDX42, DDX46, DDX47, DDX5,
DDX50, DDX54, DDX55, DDX56, DDX6, DECR1, DENND6B, DES, DEXI, DHCR24, DHCR7, DHRS2, DHRS7, DHRS7B, DHX15, DHX16, DHX30, DHX38, DHX57, DHX8, DHX9, DIAPH1, DIS3, DKC1, DLAT,
DLD, DLST, DNAH1, DNAJA1, DNAJA2, DNAJA4, DNAJC10, DNAJC11, DNAJC13, DNAJC7, DNAJC8, DNAJC9, DNM2, DNMT1, DPM1, DPY30, DR1, DRAP1, DRG1, DSC1, DSG1, DSP, DST, DTYMK, DUS3L,
DUT, DUX3, DYNC1H1, DYNC1I1, DYNC1I2, DYNC1LI1, DYNC1LI2, DYNLL1, DYNLL2, EBAG9, EBNA1BP2, ECPAS, EDC4, EEA1, EED, EEF1A1, EEF1B2, EEF1D, EEF1E1, EEF1G, EEF2, EFTUD2, EGFR, EHHADH, EIF1AX,
EIF1AY, EIF1B, EIF2AK2, EIF2S1, EIF2S2, EIF2S3, EIF3A, EIF3B, EIF3C, EIF3D, EIF3E, EIF3F, EIF3G, EIF3H, EIF3I, EIF3K, EIF3L, EIF3M, EIF4A1, EIF4A3, EIF4B, EIF4E, EIF4G1, EIF4G2, EIF4H,
EIF5, EIF5B, ELAVL1, ELOB, ELOC, ELOF1, EMD, EMG1, EML4, ENO1, EPB41, EPB41L1, EPB41L2, EPB41L4A, EPB41L5, EPHX1, EPN1, EPPK1, EPRS1, EPS15, EPS15L1, ERH, ERI1, ERLIN1, ERLIN2,
ESD, ESF1, ESS2, ESYT1, ESYT2, ETF1, EWSR1, EXOSC10, EXOSC4, EXOSC5, EXOSC6, EZR, FAM120A, FAM162A, FAM186B, FANCD2, FANCI, FAR1, FARP1, FARSB, FASN, FASTKD2, FAU, FBL, FBXO22,
FCF1, FEN1, FER, FERMT3, FGF12, FGFBP1, FHOD1, FIP1L1, FIS1, FKBP4, FKBP8, FLG2, FLII, FLNA, FLNB, FLNC, FLOT1, FLYWCH1, FMR1, FN1, FOS, FSCN1, FUBP1, FUBP3, FUS,
FXR1, G3BP1, G3BP2, GAK, GALK1, GANAB, GAPDH, GAR1, GARIN6, GART, GATAD2A, GCC1, GCN1, GEMIN4, GEMIN5, GFAP, GID8, GIGYF1, GIPC1, GLIPR2, GLRX3, GMFB, GMPS, GNAI3, GNB1L,
GNB3, GNL2, GNL3, GNL3L, GOLGA2, GOLGA7, GOLGB1, GP1BB, GPATCH4, GPKOW, GPRC5A, GRB2, GRB7, GRSF1, GRWD1, GSK3A, GSK3B, GSN, GSTK1, GSTM1, GSTM3, GSTP1, GTF2B, GTF2E1, GTF2E2,
GTF2I, GTF3C1, GTF3C2, GTF3C3, GTF3C4, GTF3C5, GTPBP1, GTPBP10, GTPBP4, GTSE1, GUF1, GVINP1, GYS1, H1-0, H1-1, H1-10, H1-2, H1-3, H1-4, H1-5, H2AC19, H2BC1, H2BC13, H2BC9, H3-3A,
H3-4, H3C2, H4C6, HACD3, HADHA, HADHB, HARS1, HARS2, HBA2, HBE1, HBG1, HBG2, HBZ, HDAC1, HDAC6, HDLBP, HEATR1, HEBP1, HEXIM1, HEXIM2, HEY1, HIKESHI, HIP1, HIP1R, HK2,
HKDC1, HM13, HMGA1, HMGB1, HMGB2, HMGB3, HMGN3, HMMR, HNF4A, HNRNPA0, HNRNPA1, HNRNPA2B1, HNRNPA3, HNRNPAB, HNRNPC, HNRNPD, HNRNPDL, HNRNPF, HNRNPH1, HNRNPH2, HNRNPH3, HNRNPK, HNRNPL, HNRNPLL, HNRNPM,
HNRNPR, HNRNPU, HNRNPUL1, HNRNPUL2, HOXA9, HOXB9, HOXC8, HOXC9, HP1BP3, HPSE, HRAS, HRNR, HS2ST1, HSD17B10, HSD17B12, HSD17B4, HSDL2, HSP90AA1, HSP90AB1, HSP90B1, HSPA1B, HSPA1L, HSPA4, HSPA5, HSPA6,
HSPA7, HSPA8, HSPA9, HSPB1, HSPBP1, HSPD1, HSPE1, HSPH1, HTATSF1, HTRA1, HYCC2, IARS1, ICAM1, IDS, IER3IP1, IFI16, IFRD2, IGF2BP1, IGF2BP2, IGF2BP3, IGF2R, IGHG1, IGSF8, IK, IKBKE,
ILF2, ILF3, IMMT, IMP3, IMPDH2, INPPL1, INTS3, IPO5, IPO7, IPPK, IQGAP1, IRAK1, IRS4, ISG20L2, IST1, ISY1, ITGA4, ITGA5, ITGB4, ITPR3, ITSN2, JUP, KANSL2, KARS1, KCNAB1,
KCNAB2, KCTD12, KDM4D, KHDRBS1, KHSRP, KIDINS220, KIF2A, KIF2C, KIFC1, KLB, KLF16, KLF3, KPNA2, KPNB1, KRT1, KRT10, KRT13, KRT14, KRT15, KRT16, KRT17, KRT18, KRT19, KRT2, KRT4,
KRT5, KRT6A, KRT6B, KRT7, KRT73, KRT77, KRT78, KRT8, KRT80, KRT9, KRTAP4-12, KRTCAP2, KTN1, LAD1, LAMA5, LAMB2, LAMP1, LARP1, LARP1B, LARP4, LARP4B, LARS1, LDHA, LDHB, LENG1,
LETM1, LGALS1, LGALS3BP, LIG3, LIMA1, LIN7C, LLGL2, LLPH, LMAN1, LMAN2, LMNA, LMNB1, LMO7, LONP1, LRPPRC, LRRC47, LRRC59, LRRFIP2, LSG1, LSM1, LSM12, LSM14A, LSM14B, LSM2, LSM3,
LSM4, LSM6, LSM7, LUC7L, LUC7L2, LUC7L3, LUZP1, LYAR, LYPLA1, LYPLA2, LYPLAL1, LYZ, M6PR, MACF1, MACROD1, MACROH2A1, MAD2L1, MAGT1, MAIP1, MAP1B, MAP1S, MAP2, MAP3K11, MAP4, MAP4K4,
MAP7D2, MAPK1, MAPK14, MAPK8, MAPKAPK3, MAPKAPK5, MAPRE1, MARCKS, MARCKSL1, MARK1, MARK2, MARK3, MARK4, MARS1, MATR3, MAZ, MBNL1, MCM2, MCM3, MCM4, MCM5, MCM7, MDM2, MDN1, ME2,
MED1, MED30, MED8, MELK, MEMO1, MET, METTL1, MEX3C, MGME1, MICU1, MICU2, MIF, MKI67, MLEC, MLF2, MLLT11, MMS19, MOGS, MPG, MPHOSPH10, MPO, MPRIP, MRE11, MRM1, MRPL11,
MRPL12, MRPL15, MRPL16, MRPL18, MRPL19, MRPL40, MRPL41, MRPL43, MRPL48, MRPL53, MRPL9, MRPS11, MRPS12, MRPS14, MRPS15, MRPS16, MRPS17, MRPS18B, MRPS18C, MRPS2, MRPS23, MRPS26, MRPS27, MRPS28, MRPS31,
MRPS34, MRPS35, MRPS7, MRPS9, MRTO4, MSANTD4, MSH2, MSH3, MSH6, MSL3, MSX1, MTA2, MTDH, MTFMT, MTHFD1, MTHFD1L, MTREX, MVP, MYBBP1A, MYCBP2, MYH10, MYH14, MYH9, MYL12A, MYL6,
MYO18A, MYO1A, MYO1B, MYO1C, MYO3B, MYO6, MZT2B, NAA15, NAA38, NACA, NAP1L1, NAPA, NARS1, NARS2, NAT10, NCAPD3, NCBP3, NCOR1, NDUFA13, NDUFA2, NDUFA5, NDUFA7, NDUFA8, NDUFAF3, NDUFAF4,
NDUFS1, NDUFS3, NDUFS7, NEFM, NELFA, NELFB, NELFCD, NELFE, NEXN, NFATC2IP, NIP7, NIPSNAP1, NME1, NME2, NMT1, NOA1, NOB1, NOC2L, NOC3L, NOC4L, NOL7, NOLC1, NOM1, NOMO3, NONO,
NOP14, NOP16, NOP2, NOP53, NOP56, NOP9, NOPCHAP1, NPLOC4, NPM1, NQO1, NQO2, NR4A1, NSRP1, NSUN2, NTPCR, NUAK1, NUCLEOLIN, NUDC, NUDT16, NUDT21, NUFIP2, NUMA1, NUP155, NUP188, NUP205,
NUP210, NUP214, NUP50, NUP93, NUSAP1, NXF1, OGDH, OSBPL8, OTUD6B, P4HB, PABPC1, PABPC4, PABPN1, PAFAH1B3, PAICS, PAIP1, PARN, PARP1, PATL1, PAWR, PBXIP1, PCBP1, PCBP2, PCLO, PCM1,
PCMT1, PCNA, PCYOX1, PDAP1, PDCD10, PDCD6, PDCD6IP, PDCD7, PDF, PDHA1, PDHB, PDIA4, PDLIM7, PDPK1, PECR, PEG10, PEG3, PES1, PFDN1, PFDN2, PFKL, PFKP, PFN1, PGAM5, PGD,
PGRMC1, PGRMC2, PHB1, PHB2, PHF3, PHF5A, PHGDH, PI4KA, PICALM, PIGK, PIK3R2, PIM1, PIN1, PIN4, PINX1, PIP4K2A, PKM, PKN1, PKN2, PKP3, PLCD3, PLEC, PLK1, PLOD1, PLOD3,
PLRG1, PLS3, PMVK, PNKD, PNKP, PNN, PNO1, PNP, PNPLA6, POLB, POLD1, POLD2, POLD3, POLDIP2, POLDIP3, POLG, POLG2, POLR1A, POLR1C, POLR1G, POLR2A, POLR2B, POLR2C, POLR2D, POLR2E,
POLR2H, POLR2I, POLR3A, POLR3C, POLR3D, POLR3E, POLRMT, POP1, POP4, POP5, PPA1, PPARG, PPIA, PPID, PPIG, PPIH, PPIL1, PPIL4, PPL, PPP1CA, PPP1CB, PPP1CC, PPP1R10, PPP1R12A, PPP1R9B,
PPP2CB, PPP2R1A, PPP2R1B, PPP2R3B, PPP2R5C, PPP3CA, PPP6C, PPP6R3, PPT1, PQBP1, PRC1, PRDX1, PRDX2, PRDX6, PRKAA1, PRKAA2, PRKAB1, PRKAB2, PRKACA, PRKAG1, PRKAG2, PRKCA, PRKCD, PRKCI, PRKCSH,
PRKDC, PRMT1, PRMT5, PRP4K, PRPF19, PRPF3, PRPF31, PRPF4, PRPF6, PRPF8, PRR15, PRRC2A, PRRC2C, PSMA1, PSMA2, PSMA4, PSMA6, PSMA7, PSMB1, PSMB2, PSMB4, PSMC1, PSMC2, PSMC3, PSMC4,
PSMC5, PSMC6, PSMD1, PSMD11, PSMD12, PSMD13, PSMD2, PSMD3, PSMD4, PSMD6, PSMD9, PSME3, PSPC1, PSPH, PTBP1, PTBP3, PTCD3, PTGES3, PTK2B, PTPN11, PTPN23, PTRH2, PUF60, PUM1, PUM3,
PUS1, PUS7, PUS7L, PYCR1, PYCR3, PYM1, QARS, QKI, RAB10, RAB11A, RAB14, RAB1A, RAB1B, RAB21, RAB23, RAB35, RAB5C, RAB6A, RAB7A, RAB8B, RABAC1, RABEPK, RAC1, RAC2, RAC3,
RACGAP1, RACK1, RAD23A, RAD50, RAD51AP1, RAE1, RAI14, RAMAC, RAN, RANBP1, RANBP2, RANBP9, RANGAP1, RAP1B, RAP2B, RARS1, RARS2, RASAL3, RAVER1, RBBP4, RBBP7, RBFOX2, RBM10, RBM12, RBM14,
RBM15, RBM17, RBM19, RBM22, RBM26, RBM27, RBM3, RBM39, RBM4, RBM42, RBMX, RCBTB1, RCC1, RCC2, RCN2, RECQL, RER1, RFC1, RFC2, RFC3, RFC4, RFC5, RFT1, RNASEH1, RNMT,
RNPC3, RO60, RPA1, RPA2, RPA3, RPL10, RPL10A, RPL10L, RPL11, RPL12, RPL13, RPL13A, RPL14, RPL15, RPL17, RPL18, RPL18A, RPL19, RPL21, RPL22, RPL23, RPL23A, RPL24, RPL26, RPL26L1,
RPL27, RPL27A, RPL29, RPL3, RPL30, RPL31, RPL32, RPL35, RPL35A, RPL36, RPL36A, RPL37, RPL37A, RPL38, RPL39L, RPL4, RPL5, RPL6, RPL7, RPL7A, RPL8, RPLP0, RPLP1, RPLP2, RPN1,
RPN2, RPP30, RPP38, RPRD1A, RPS10, RPS11, RPS12, RPS13, RPS14, RPS15, RPS15A, RPS16, RPS17, RPS18, RPS19, RPS19BP1, RPS2, RPS20, RPS21, RPS23, RPS24, RPS25, RPS26, RPS27, RPS27L,
RPS29, RPS3, RPS3A, RPS4X, RPS4Y1, RPS4Y2, RPS5, RPS6, RPS6KA1, RPS6KA3, RPS6KA4, RPS6KA6, RPS7, RPS8, RPS9, RPSA, RRBP1, RRP12, RRS1, RSL1D1, RTCA, RTCB, RTRAF, RUVBL1, RUVBL2,
RXRB, S100A10, S100A6, S100A7, S100A8, S100A9, SACK1D, SACK1H, SACM1L, SAFB2, SAR1B, SARS1, SART1, SART3, SATB1, SCAF11, SCAF4, SCAMP3, SCAP, SCIN, SCO2, SCRIB, SDAD1, SDCBP, SDF4,
SDHA, SDHB, SEC11A, SEC11C, SEC16A, SEC22B, SEC24B, SEC24C, SEC31A, SEC31B, SEC61A1, SEC61B, SEPTIN2, SEPTIN7, SEPTIN9, SERBP1, SERPINB12, SERPINE1, SERPINH1, SERTAD1, SF1, SF3A1, SF3A2, SF3A3, SF3B1,
SF3B2, SF3B3, SF3B4, SF3B5, SFPQ, SFXN1, SGPL1, SHC1, SHMT2, SIK2, SIK3, SKA3, SKP1, SLAIN2, SLC16A1, SLC1A3, SLC1A5, SLC25A1, SLC25A10, SLC25A11, SLC25A12, SLC25A13, SLC25A18, SLC25A3, SLC25A4,
SLC25A5, SLC25A6, SLC27A2, SLC2A1, SLC37A4, SLC3A2, SLIRP, SLTM, SLX9, SMARCA4, SMARCA5, SMARCAL1, SMARCB1, SMARCC1, SMC1A, SMC2, SMC3, SMC4, SMCHD1, SMU1, SMURF2, SNAP29, SND1, SNRNP200, SNRNP35,
SNRNP40, SNRNP70, SNRPA, SNRPA1, SNRPB2, SNRPC, SNRPD1, SNRPD2, SNRPD3, SNRPE, SNRPF, SNU13, SNX3, SOS1, SOX15, SPACA9, SPANXN4, SPATS2L, SPC24, SPCS1, SPCS2, SPCS3, SPECC1, SPECC1L, SPR,
SPRR4, SPTAN1, SPTBN1, SPTLC1, SQSTM1, SREK1, SRI, SRM, SRP14, SRP19, SRP9, SRPK1, SRPRA, SRPRB, SRRT, SRSF1, SRSF10, SRSF11, SRSF2, SRSF3, SRSF4, SRSF5, SRSF6, SRSF7, SRSF9,
SSB, SSBP1, SSR1, SSR3, SSR4, SSRP1, ST13, STAT2, STAT3, STAT5B, STAU1, STIP1, STK10, STK3, STK33, STK4, STMN1, STOM, STOML2, STON2, STRAP, STUB1, SUB1, SUPT16H, SUPT4H1,
SUPT5H, SUPV3L1, SURF4, SV2A, SVIL, SYCP2, SYK, SYMPK, SYNCRIP, SYNE1, SYNGR1, SYNJ2BP, SYNPO, TAF15, TAGLN2, TANK, TAOK2, TARDBP, TARS1, TARS2, TBC1D15, TBC1D22B, TBK1, TBKBP1, TBL2,
TCERG1, TCP1, TDP1, TDRD5, TECR, TERF1, TERF2, TF, TFAM, TFB2M, TFCP2, TFG, TFPI, TFRC, TGM3, THBS1, THOC2, THRAP3, THUMPD1, THYN1, TIA1, TIAL1, TIMM10, TIMM23, TIMM44,
TIMM50, TJP1, TJP2, TM9SF2, TMA7, TMED10, TMED2, TMED9, TMEM109, TMEM205, TMEM214, TMEM252, TMEM33, TMOD3, TMPO, TMX1, TNIK, TNK1, TNK2, TNPO1, TNPO2, TNPO3, TNRC6C, TNS2, TOE1,
TOMM22, TOMM34, TOMM70, TOP1, TOP2A, TOPBP1, TOX4, TP53, TP53BP1, TPI1, TPM1, TPM2, TPM3, TPM4, TPR, TRA2B, TRAP1, TRIM25, TRIM28, TRIM29, TRIM33, TRIM44, TRIP11, TRMT112, TRMT2A,
TRMT6, TRMT61A, TSLIG2, TSLIG3A, TSLIG3B, TSN, TSR1, TTC1, TTC9C, TTLL12, TTLL7, TTN, TUBA1A, TUBA1B, TUBA1C, TUBA4A, TUBB, TUBB2A, TUBB3, TUBB4A, TUBB4B, TUBB6, TUFM, TXN, TYMS,
U2AF1, U2AF2, U2SURP, UACA, UBA52, UBAP2L, UBB, UBC, UBD, UBE2C, UBE2M, UBE2NL, UBE2S, UBL4A, UBL5, UBR4, UCK2, UFL1, UGDH, UHRF1, ULK3, UPF1, UPF2, UQCRC1, UQCRC2,
USP10, USP39, USP7, USP9X, UTP14A, UTP18, UTP23, UTP3, UTRN, VAMP3, VAMP8, VAPA, VARS1, VARS2, VASP, VAT1, VAV2, VAV3, VCAM1, VCL, VCP, VCY, VDAC1, VDAC2, VIM,
VPS35, VRK1, VTA1, WDR1, WDR36, WDR41, WDR48, WDR5, WDR6, XAB2, XPA, XPO1, XPO5, XPOT, XRCC1, XRCC5, XRCC6, XRN2, YARS1, YARS2, YBEY, YBX1, YBX3, YES1, YIPF1,
YKT6, YTHDF1, YTHDF2, YTHDF3, YWHAB, YWHAE, YWHAG, YWHAQ, YWHAZ, ZC3H11A, ZC3H14, ZC3H15, ZC3H4, ZC3HAV1, ZCCHC3, ZCCHC8, ZFP91, ZFR, ZMAT5, ZMPSTE24, ZNF239, ZNF326, ZNF768, ZNF787, ZNG1F,
ZRANB2, ZYX

Gene list: RPS28
ribosomal protein S28. Ribosomes, the organelles that catalyze protein synthesis, consist of a small 40S subunit and a large 60S subunit. Together these subunits are composed of 4 RNA species and approximately 80 structurally distinct proteins. This gene encodes a ribosomal protein that is a component of the 40S subunit. The protein belongs to the S28E family of ribosomal proteins. It is located in the cytoplasm. As is typical for genes encoding ribosomal proteins, there are multiple processed pseudogenes of this gene dispersed through the genome. [provided by RefSeq, Jul 2008] (NCBI Entrez Gene Database, 6234)
Link: http://www.ncbi.nlm.nih.gov/gene/6234
